Organism: Homo sapiens
Source: DSigDB
Evidence: text mining of abstracts

Genes named with it (6):
- POMC (proopiomelanocortin): PMID 21079998, 20308419, 20850559, 20850559, 23499785, 23499785
- OXTR (oxytocin receptor): PMID 23774660, 20981549, 22067316, 24750470, 20335376, 20335376
- AVPR2 (arginine vasopressin receptor 2): PMID 23331324, 20147523, 20420873, 22809669, 24622440, 24622440
- AVPR1A (arginine vasopressin receptor 1A): PMID 20596888, 24126135, 24199858, 23830982, 23331324, 22849330
- IFNAR1 (interferon alpha and beta receptor subunit 1): PMID 23063433, 20170655, 20850559, 23774660, 22067316, 19914332
- NONO (non-POU domain containing octamer binding): PMID 20399213, 22567976, 23809437, 19116767, 24107293, 20382147

Compound: beta Hypophamine
